OSBPL8
Homo sapiens, miEAA, NPInter mature

microRNAs (110):
- hsa-miR-376a-3p
- hsa-miR-367-3p
- hsa-miR-105-3p
- hsa-miR-199a-3p
- hsa-miR-409-3p
- hsa-miR-548h-5p
- hsa-miR-517-5p
- hsa-miR-892b
- hsa-miR-429
- hsa-miR-613
- hsa-miR-200a-3p
- hsa-miR-200c-3p
- hsa-miR-3133
- hsa-miR-92b-3p
- hsa-miR-513a-3p
- hsa-miR-124-3p
- hsa-miR-206
- hsa-miR-1284
- hsa-miR-130a-3p
- hsa-miR-302d-3p
- hsa-miR-199b-3p
- hsa-miR-520f-3p
- hsa-miR-185-3p
- hsa-miR-144-3p
- hsa-miR-548i
- hsa-miR-559
- hsa-miR-149-3p
- hsa-miR-505-3p
- hsa-miR-340-3p
- hsa-miR-3120-3p
- hsa-miR-664a-3p
- hsa-miR-200b-5p
- hsa-miR-92a-1-5p
- hsa-miR-4311
- hsa-miR-135a-5p
- hsa-miR-372-3p
- hsa-miR-548j-5p
- hsa-miR-181c-3p
- hsa-miR-1283
- hsa-miR-135b-3p
- hsa-miR-568
- hsa-miR-3143
- hsa-miR-302b-3p
- hsa-miR-3129-5p
- hsa-miR-17-3p
- hsa-miR-32-3p
- hsa-miR-181b-3p
- hsa-miR-5688
- hsa-miR-421
- hsa-miR-520e-3p
- hsa-miR-548w
- hsa-miR-590-3p
- hsa-miR-212-3p
- hsa-miR-520c-3p
- hsa-miR-548a-5p
- hsa-miR-520b-3p
- hsa-miR-1200
- hsa-miR-181d-5p
- hsa-miR-302a-3p
- hsa-miR-380-3p
- hsa-miR-506-3p
- hsa-miR-576-3p
- hsa-miR-493-3p
- hsa-miR-384
- hsa-miR-455-3p
- hsa-miR-4310
- hsa-miR-495-3p
- hsa-miR-302e
- hsa-miR-520a-3p
- hsa-miR-629-3p
- hsa-miR-376b-3p
- hsa-miR-548c-3p
- hsa-miR-802
- hsa-miR-1-3p
- hsa-miR-23b-3p
- hsa-miR-548n
- hsa-miR-875-3p
- hsa-miR-23c
- hsa-miR-668-3p
- hsa-miR-34a-3p
- hsa-miR-374a-3p
- hsa-miR-1305
- hsa-miR-599
- hsa-miR-302c-3p
- hsa-miR-485-3p
- hsa-miR-363-3p
- hsa-miR-141-3p
- hsa-miR-361-3p
- hsa-miR-433-3p
- hsa-miR-548x-3p
- hsa-miR-520d-3p
- hsa-miR-373-3p
- hsa-miR-193a-3p
- hsa-miR-548b-3p
- hsa-miR-4262
- hsa-miR-223-3p
- hsa-miR-3065-3p
- hsa-miR-132-3p
- hsa-miR-25-3p
- hsa-miR-3148
- hsa-miR-889-3p
- hsa-miR-181a-3p
- hsa-miR-362-5p
- hsa-miR-3149
- hsa-miR-181b-5p
- hsa-miR-548d-3p
- hsa-miR-186-3p
- hsa-miR-200b-3p
- hsa-miR-23a-3p
- hsa-miR-337-3p
